Disease: Primary Lateral Sclerosis Juvenile
Species: Rattus norvegicus
Database: Rat Genome Database disease ontology annotations
Identifier: DOID:9004896
Synonyms: PLSJ; PLS, JUVENILE
Parent terms: is a motor neuron disease
Evidence codes: ISO sequence orthology

Genes annotated directly (1):
- Als2 (alsin Rho guanine nucleotide exchange factor ALS2): ISO from CTD; ISO from OMIM; ISO from ClinVar PMID:11586297
